# ZFP2 (ZFP2 zinc finger protein)

Organism: Homo sapiens
Source: ChEA3, GTEx co-expression library
Content: the 300 genes whose expression follows the factor's most closely across GTEx samples

Co-expressed genes (300):
ZSCAN26 ZNF781 ZNF471 RBFOX2 ZFP28 ZBED8 ARHGEF25 ZNF177 DTX3 CDC42BPA LAS1L POU6F1 ICA1L RUNX1T1 CBX7 ZNF248 PGBD1 ZDHHC17 MICAL3 KLHDC1 ZNF302 SLC26A10P ANKS3 POGZ PPP1CA
RUSC2 TTC28-AS1 ZNF285 ZNF280D KPNA5 CROCCP3 ZNF25 ZNF568 SLC25A27 RBFADN TRPC1 KIAA1614 TNRC6C ZNF835 ZFP37 ZNF532 SLC35A2 ZNF461 NFIA ZMYND11 TSPYL3 RNF215 MICU3 FAM228B ZNF638
ZNF528 GARNL3 BBS1 PTBP2 ZNF510 NOVA1 ZNF34 RUFY2 NRXN3 ZBTB4 ZNF470 PTCHD1 MAP3K12 ZNF793 SEPTIN7P2 ZNF251 FRS3 SCAMP2 NLGN2 ADD1 ZNF517 GNPDA2 ZNF37BP ZNF596 COX20
UPF3A TCEA2 PER3 ZBTB41 APH1A RTL5 CAPRIN2 VAMP8 GPALPP1 NBEA HACE1 LINC01772 ATXN2 ZNF540 VPS45 IFT38 PRRT2 ZNF585A GPRASP1 KRABD4 CPLANE1 APEX2 ANKRD13B CRYZL1 AJM1
ZNF135 DIP2C GFOD3P DNAJC27-AS1 GDNF-AS1 ZNF420 KCTD7 SOBP FAM66C LYPLA2 UBAP1L ZNF582-DT TMEM8B NPIPA1 RPRD1A C2CD5 RHBDF2 ZFP30 ZNF566 RNF146 DIXDC1 POLR3F L3MBTL1 SSBP2 LINC02145
PIP5K1C FAXC ZC3H12B TMEM102 F11R PRORP ZNF30 EZH1 ZNF732 HECTD2 C20orf203 APPBP2 ZSCAN18 LUC7L3 PDE1A KLC2 ATF2 ARPC2 LINC02693 ORMDL2 SALL2 MPDU1 ZNF337 SLC45A1 ZNF519
DCUN1D4 TTC7B ERCC3 TMEM72-AS1 INTS11 MRGPRF-AS1 CCDC82 ZNF133 WSCD2 TRIM3 ZNF454 L1CAM ZNF583 PSD4 GRN APBB1 ZDHHC12 RBFOX3 GRM6 CLIC1 ZNF549 CLIP3 TEF ZNF493 RGS11
PCBP4 VPS25 NPIPA2 CAPZA1 ASIC3 DENND2D PARP2 TMEM240 TNRC6A CYB561D2 CCDC66 ZNF112 C3orf18 TEN1 CSRNP2 PHF2 MTCL2 ARF6 DAB2IP SPIN3 LRCH2 KCTD2 AKT3 DNAAF9 ZFPM2
LRCH3 GRIK2 BAK1 ARPC3 ANKS6 TSC1 TBC1D22A MFSD1 RBM4B MECP2 WDR55 KCTD6 PHEX-AS1 BLTP1 RAB9B ZNF286B PCDHB18P EID2B POMGNT2 ZNF585B ZNF354C RASGEF1C TRAF3IP2-AS1 CTSF TRIM14
ZNF415 CHIC1 TMEM179B RIMKLB ZNF879 RAB11FIP3 MTERF2 MINDY2 PPP4C IFT46 PTBP3 NEURL4 SKI CLK4 SLC31A1 ADAM20P1 SYNE1 ZNF502 H2AZ2 DMTF1 NBEAL2 MBD5 PSMB8 KLHL22 CD82
ZNF534 IGIP IGDCC3 GNB5 APRT ZNF527 WAC CZIB LCA5 ABRACL PELI3 UNC93B1 KMT2A ZFTA ZNF721 SLC50A1 ZNF175 MELTF-AS1 ZNF521 ZNF767P COA5 ZNF594 ELF4 OSTF1 NPR2
ACVR2B MTCL1 RNF112 THYN1 NR2C1 ZFP82 KIDINS220 PCNP ARMCX4 CEP290 LINC00304 DZIP1 ZNF391 TNFRSF10A TUBE1 DNM2 ENDOV LIFR-AS1 HNRNPA1L2 CASP4 PCDHA2 ZNF605 ZNF727 PURG SH3BP1
